# RNA splicing

Organism: Bos taurus
Source: Gene Ontology annotations
Aspect: biological process
Evidence codes: IBA biological aspect of ancestor; IEA electronic annotation; ISS sequence or structural similarity

The process of removing sections of the primary RNA transcript to remove sequences not present in the mature form of the RNA and joining the remaining sections to form the mature form of the RNA.

Genes annotated directly (8):
- LUC7L3 (LUC7 like 3 pre-mRNA splicing factor): involved in, ISS
- CDK12 (cyclin dependent kinase 12): involved in, ISS
- NCBP2 (nuclear cap binding protein subunit 2): involved in, ISS
- MAGOHB (mago homolog B, exon junction complex subunit): involved in, IEA; IBA
- MAGOH (mago homolog, exon junction complex subunit): involved in, IEA; IBA
- USB1 (U6 snRNA biogenesis phosphodiesterase 1): involved in, ISS; IEA
- DDX47 (DEAD-box helicase 47): involved in, ISS; IEA
- SCNM1 (sodium channel modifier 1): involved in, IEA; IBA

Genes annotated directly: involved in, IEA (24):
- ARVCF (ARVCF delta catenin family member)
- CELF3 (CUGBP Elav-like family member 3)
- DDX39B (DExD-box helicase 39B)
- FUS (FUS RNA binding protein)
- IVNS1ABP (influenza virus NS1A binding protein)
- LUC7L (LUC7 like)
- LUC7L2 (LUC7 like 2, pre-mRNA splicing factor)
- MBNL1 (muscleblind like splicing regulator 1)
- NRDE2 (NRDE-2, necessary for RNA interference, domain containing)
- PRP4K (pre-mRNA processing factor kinase PRP4K)
- PRPF18 (pre-mRNA processing factor 18)
- PRPF38B (pre-mRNA processing factor 38B)
- RNPC3 (RNA binding region (RNP1, RRM) containing 3)
- RP9 (RP9 pre-mRNA splicing factor)
- SCAF11 (SR-related CTD associated factor 11)
- SLU7 (SLU7 homolog, splicing factor)
- SNRPD2 (small nuclear ribonucleoprotein D2 polypeptide)
- SRRM3 (serine/arginine repetitive matrix 3)
- SRSF1 (serine and arginine rich splicing factor 1)
- SRSF11 (serine and arginine rich splicing factor 11)
- SRSF7 (serine and arginine rich splicing factor 7)
- SYF2 (SYF2 pre-mRNA splicing factor)
- TARDBP (TAR DNA binding protein)
- U2AF2 (U2 small nuclear RNA auxiliary factor 2)

Genes annotated directly: involved in, IBA (4):
- SMU1 (SMU1 DNA replication regulator and spliceosomal factor)
- WBP11 (WW domain binding protein 11)
- RBM8A (RNA binding motif protein 8A)
- GPATCH11 (G-patch domain containing 11)

Further genes annotated to more specific terms (214):
A0ABI0NQ32, PRPF6, MFAP1, SF3B5, CWC15, SRPK2, HTATSF1, ILF3, SF3B1, NOL3, TSLIG1, ESS2, GCFC2, SNRPN, SNRNP25, SNRNP40, SF3B6, LOC112442112, Bos taurus (cattle) U4 spliceosomal RNA (ENSBTAG00000044700.2), Bos taurus (cattle) U1 spliceosomal RNA (ENSBTAG00000044742.2), GPKOW, TSLIG2, LOC781499, RNPS1, SRSF12,
LOC112442108, PRPF40B, CWC25, GEMIN2, LOC614922, DDX1, SNRPF, ZRSR2Y, TXNL4B, A0A3Q1LQK3, HNRNPM, F1N235, PLRG1, RBMX2, PRPF8, PQBP1, CLNS1A, SF3A1, METTL16, DDX23, PRPF3, LOC112442676, LOC112445002, LSM8, RBM48,
LOC785761, LOC534630, BUD13, LOC112448641, UBL5, TXNL4A, SNRPC, GEMIN5, METTL3, SNRPE, PAXBP1, SMN2, TSEN15, LOC112441915, SNW1, A0A3Q1LJJ1, CRNKL1, LOC107132228, LOC112442478, PRPF19, ISY1, F1ME11, GEMIN7, LSM6, PAAF1,
PPARG, SF3A3, RSRC1, A0ABI0P5H1, LSM7, BUD31, CWF19L2, LOC100848353, SNRNP35, PRPF38A, TRA2B, SNU13, DDX46, RBM17, LOC107132556, LOC112444378, ZRSR2, WBP4, DCPS, CDC5L, RNF113A, AAR2, DDX20, HNRNPUL2, PSIP1,
GEMIN4, Bos taurus (cattle) U4 spliceosomal RNA (ENSBTAG00000043625.3), DHX8, SLIRP, TRPT1, SRSF6, BCLAF3, METTL14, AQR, G5E5I0, LOC538435, Bos taurus (cattle) U4 spliceosomal RNA (ENSBTAG00000044700.3), PRPF4, SDE2, SRSF10, SF3B2, PHF5A, GEMIN6, RBM20, DDX5, PRMT5, Bos taurus (cattle) U4 spliceosomal RNA (ENSBTAG00000044452.3), PRPF40A, DHX9, PRPF31,
SF3B4, TSSC4, SRPK3, LSM5, SNRNP200, RBM5, PRMT7, HNRNPA1, NOVA2, TFIP11, Bos taurus (cattle) U4 spliceosomal RNA (ENSBTAG00000044452.4), NCBP1, A0A3Q1LTK1, SNRPB, USP39, TSEN34, SNRPA, CENATAC, F1MBW4, SNRPB2, SF1, RBM6, SNRNP70, SNIP1, RBM44,
STRAP, U2AF1L4, CASC3, LOC112448176, CWF19L1, CWC22, SART1, DHX16, ERN1, YJU2B, DDX41, CACTIN, KHDC4, EIF4A3, SNRPA1, SFPQ, Bos taurus (cattle) U1 spliceosomal RNA (ENSBTAG00000045364.2), SNRPD1, USP49, A0A3Q1M2Z2, CDC40, USP4, COIL, SF3A2, U2AF1,
DHX38, RBMXL2, HNRNPA2B1, LOC107131530, CTNNBL1, LSM3, A0A3Q1MD54, RBM22, PUF60, RBM14, DNAJC17, A0A3Q1M5G4, YJU2, PPIL1, RTRAF, SNRPD3, NUCLEOLIN, RTCB, ZCRB1, A0A3Q1M0D1, GEMIN8, Bos taurus (cattle) U1 spliceosomal RNA (ENSBTAG00000064858.1), CLP1, SF3B3, CDK13,
PPIE, SNRPG, LSM4, EFTUD2, DDX17, LOC107132243, ZMAT2, LOC508834, Bos taurus (cattle) U4 spliceosomal RNA (ENSBTAG00000043625.2), XAB2, LOC112447595, QKI, CLASRP, SETX

Identifier: GO:0008380
Parent terms: is a RNA processing
Child terms with annotated genes: RNA splicing, via transesterification reactions (222); RNA splicing, via endonucleolytic cleavage and ligation (11)
